# regulation of ovarian follicle development

Organism: Danio rerio
Source: Gene Ontology annotations
Aspect: biological process
Evidence codes: IMP mutant phenotype

Any process that modulates the frequency, rate or extent of ovarian follicle development.

Genes annotated directly (3):
- bmpr2a (bone morphogenetic protein receptor type 2a): acts upstream of or within, IMP PMID:33060133
- gper1 (G protein-coupled estrogen receptor 1): acts upstream of or within, IMP PMID:33790865
- nobox (NOBOX oogenesis homeobox): acts upstream of or within, IMP PMID:35157068

Identifier: GO:2000354
Parent terms: is a regulation of developmental process
Regulates: regulates ovarian follicle development
